Organism: Xenopus laevis
Source: Alliance of Genome Resources disease annotations
Evidence codes: IEA electronic annotation

Associated genes (2):
- lgi4.L (leucine-rich repeat LGI family member 4 L homeolog): implicated via orthology, IEA based on LGI4 (Hsa)
- lgi4.S (leucine-rich repeat LGI family member 4 S homeolog): implicated via orthology, IEA based on LGI4 (Hsa)

Disease: arthrogryposis multiplex congenita-1
An arthrogryposis multiplex congenita that has material basis in homozygous or compound heterozygous mutation in the LGI4 gene on chromosome 19q13.
Identifier: DOID:0080978
Synonyms: AMC1; AMCNMY; LGI4-RELATED CONDITION; neurogenic arthrogryposis multiplex congenita 1, with myelin defect; neurogenic arthrogryposis multiplex congenita, with myelin defect
Parent terms: is a arthrogryposis multiplex congenita
